Organism: Homo sapiens
Source: ChEA3 tissue library, urinary
Content: genes co-expressed with the factor in samples of this tissue

Co-expressed genes (300):
AFG3L1P, CHFR, GUSBP2, ZNF785, USP49, LRRC74BNL, SUZ12P1, AC156455.2, TNFRSF13C, CSAD, CLK3, CROCCP3, SIGLEC10, MAP3K12, PHKG1, SLC68A1, CBFA2T2, MLXIP, WDR90, C2orf92, TMEM191C, CCDC157, RILPL1, ZNF891, WDR97,
SCAND2P, VPS53, UBOX5, L3MBTL1, SMG1P7, CARD14, GTF2IRD2, FER1L5, ATP6AP1L, LRCH3, ING5, ALKBH6, DMWD, ST3GAL2, NCBP3, RP11-52B19.10, SCIMP, ATXN2, PIGL, AC025335.1, CHST12, CCDC200, LY6G5B, MC1R, ZNF286B,
SLC71A3P, SEC14L4, VMAC, CD22, ZNF383, ARIH1, ZNF969P, FAM157A, TEN1-CDK3, ZNF19, RP11-680E19.1, SPIRE2, C3orf62, OPRD1, ZNF674, HERC2P4, SYNPO2L, PDZD7, MSANTD1, ANKDD1A, P2RX7, KCNJ14, TRIM41, ZNF345, RAD54L2,
VPS37B, TRPV1, GPR37L1, RP1-283E3.4, RNF103, VENTX, MYO15A, GGA1, RSU1P2, MAPKAPK5, PROSER3, KCNC2, GRM6, ARIH2, TMEM120B, SBF2, FRRS1L, ABCB9, SAMD4B, HINFP, GTF2IP7, PRAM1, PHKG2, GPN2, ZFR2,
SLC27A1, MRNIP, FRMPD3, TAF8, NEIL1, HEMK1, SIDT2, FAM229A, UBE2Q2P2, RP11-361M10.3, POM121L7P, RP11-506B6.7, CCDC120, TRIM72, SLC25A16, INTS11, SEPTIN7P2, FBXL18, NRDE2, RP4-800G7.2, FAM227A, PCSK7, RP3-449O17.1, TLCD2, SH2D3A,
ARID1A, KMT5C, ZNF793, TRIM56, AK9, AC007040.11, UBAP1L, RP11-466F5.6, FEM1A, COX6B2, SPDYE15, ZNF765, TJAP1, TRIM73, WHAMM, MGRN1, SHISAL2A, PANO1, CATSPER2, LILRA5, LAT2, LRIG2, AMD1P4, EFCAB11, SLC25A34,
SEMA4C, RP11-286N22.8, RABL2B, MPIG6B, PSPN, PER2, APBA3, ZBTB8B, CROCCP2, FBXO27, RP11-294O2.1, INPP5B, SYT5, ZNF578, SCLY, ABCD4, TCTN2, A1BG, ISLR2, CD33, ZNF70, ZNF766, KAT7, CLCN2, RP11-551L14.4,
CTD-2583A14.11, C5AR2, DAPK2, KLHDC4, RP11-364B6.2, EPN2, SPN, FAM153A, ZNF548, DNAL1, MYCBPAP, ZNF445, DNAAF1, RAD9B, ZNF814, STAC3, AACS, ZBTB25, FAM131A, LRRD1, RP13-638C3.6, DLEC1, HOXB4, CA5A, RP11-274B21.3,
SLC25A45, RP11-1016B18.1, KCNAB3, SSTR2, HSD17B13, TUBGCP4, RP11-849H4.2, DGCR8, CFAP97D1, TFAP4, ZNF774, FDPSP3, AZU1, DZANK1, BRICD5, RP11-288H12.3, FUT2, RP11-465B22.3, RP11-644F5.10, SLC35E3, HCAR1, NPIPB4, STRC, PLCXD1, BPIFB9P,
BCAS4, YIPF4, RBM5, FCAR, PNLIPRP1, ADCY10P1, SRARP, EP400P1, SMIM31, RNFT2, NTN5, TIMM23B, AP006285.1, AP006285.2, USP4, ZIM3, FBXL20, RP5-961K14.2, GATD1, TVP23C, RP11-586D19.1, CCDC38, TNFSF14, CCL16, TSLIG3C,
AP000347.2, RP11-1006G14.5, TRAPPC2, MDM4, EIF3EP2, BMS1P1, TEX13C, METTL21EP, POLR2J3, TLCD3B, APOBEC3A, RNF215, PMCHL1, RP11-145A3.4, UQCRHL, GABPB2, KCNK6, AC083899.1, NARF, CSF2RA, ZNF382, AC092933.4, OPA3, UBE2Q2P1, FLCN,
GFI1B, RBM33, DRC8, NCOR1, RPS6KA5, ZNF26, LINC02210, CABP4, SLC50A1, SPDYE2, SCAMP4, P2RX4, TRMT44, ZNF587, ADGRD2, BCLAF3, RAB28P5, DCUN1D2, RSPH10B, TSPAN10, ZC3H12B, ZNF789, CTD-2245F17.3, CTD-2026D20.3, LLNLF-187D8.1

Transcription factor: MNT (MAX network transcriptional repressor)
